CASQ2 (Homo sapiens): relations recorded in MSigDB transcription factor motif sets

CASQ2 has its expression controlled by CEBPA; ESRRA; FOXF2; FOXM1; FOXO4; GFI1; HSF1; HSF2; ITGAL; MECOM; MEF2A; PITX2; POU1F1; POU6F1; SF1; YY1.